5'-nucleotidase activity
Pseudomonas aeruginosa PAO1, Gene Ontology annotations

Catalysis of the reaction: a nucleoside 5'-phosphate + H2O = a nucleoside + phosphate.

Identifier: GO:0008253
Synonyms: 5' nucleotidase activity
Parent terms: is a nucleotidase activity
Child terms with annotated genes: 5'-deoxynucleotidase activity (1)
Aspect: molecular function
Evidence codes: IBA biological aspect of ancestor; IEA electronic annotation

Genes annotated directly (2):
- PA0065 (5'-nucleotidase): enables, IEA
- surE (5'-nucleotidase SurE): enables, IEA; IBA

Further genes annotated to more specific terms (1):
PA1878
